photoreceptor outer segment
Gallus gallus, Gene Ontology annotations

The outer segment of a vertebrate photoreceptor that contains a stack of membrane discs embedded with photoreceptor proteins.

Identifier: GO:0001750
Parent terms: is a cellular anatomical structure; part of photoreceptor cell cilium
Child terms with annotated genes: photoreceptor outer segment membrane (11); photoreceptor disc membrane (5); cone photoreceptor outer segment (3); rod photoreceptor outer segment (3)
Aspect: cellular component
Evidence codes: IBA biological aspect of ancestor; IDA direct assay; IEA electronic annotation; ISS sequence or structural similarity

Genes annotated directly (5):
- GRK7 (G protein-coupled receptor kinase 7): is active in, IEA
- BSG (basigin): located in, ISS; IEA
- RHO (rhodopsin): is active in, IBA | located in, IDA (part of retina) PMID:12196552; IEA
- OPN1LW (opsin 1 (cone pigments), long-wave-sensitive (color blindness, protan)): is active in, IBA | located in, IDA (part of retinal cone cell) PMID:2201661
- OPN5 (opsin 5): is active in, IBA | located in, IDA (part of pinealocyte) PMID:21135214

Genes annotated directly: located in, IEA (35):
A0A8V0ZZG3, ABCA4, ARR3, BBS4, CDC50A, CEP250, CERKL, CFAP410, CIB2, CNGA1, CRB1, GNB1, GUCA1A, GUCA1B, GUCA1C, HNF1A, IFT140, IFT20, IMPG1, IQCB1, LOC430443, LYAR, MAGI2, MAP1A, MAP1B,
MYO3B, MYO7A, OCRL, PDC, PEX6, PRPH2, PTGS1, RP1, RPGR, VCAN

Genes annotated directly: is active in, IBA | located in, IEA (5):
- A0A8V0Y8D1
- GNAT2 (G protein subunit alpha transducin 2)
- PCARE (photoreceptor cilium actin regulator)
- PCDH15 (protocadherin related 15)
- SAG (S-antigen visual arrestin)

Genes annotated directly: is active in, IBA (9):
- A0A8V0ZJZ3
- GNAT3 (G protein subunit alpha transducin 3)
- LOC771085 (pinopsin-like)
- OPN1MSW (opsin, green sensitive (rhodopsin-like))
- OPN1SW (opsin 1 (cone pigments), short-wave-sensitive (violet cone opsin))
- OPN2SW (blue sensitive cone opsin)
- OPN5L1 (opsin 5-like 1)
- OPN5L2 (opsin 5-like 2)
- OPNP (opsin, pineal)

Further genes annotated to more specific terms (11):
ANK3, SPATA7, PDE6H, PROM1, SLC24A1, CRY1, PDE6C, CDHR1, CRY2, A0A8V1AK15, SLC24A4
